hydro-lyase activity
Saccharomyces cerevisiae S288C, Gene Ontology annotations

Catalysis of the cleavage of a carbon-oxygen bond by elimination of water.

Identifier: GO:0016836
Parent terms: is a carbon-oxygen lyase activity
Child terms with annotated genes: 3-dehydroquinate dehydratase activity (1); 3-isopropylmalate dehydratase activity (1); aconitate hydratase activity (2); carbonate dehydratase activity (1); cystathionine beta-synthase activity (1); dihydroxy-acid dehydratase activity (1); enoyl-CoA hydratase activity (2); fumarate hydratase activity (1); homoaconitate hydratase activity (1); imidazoleglycerol-phosphate dehydratase activity (1); phosphopyruvate hydratase activity (5); porphobilinogen synthase activity (1); prephenate dehydratase activity (1); pseudouridylate synthase activity (1); tryptophan synthase activity (1); uroporphyrinogen-III synthase activity (1); 4-alpha-hydroxytetrahydrobiopterin dehydratase activity (1); cyanamide hydratase activity (2); (3R)-hydroxyacyl-[acyl-carrier-protein] dehydratase activity (2); glyoxalase III activity (4); methylthioribulose 1-phosphate dehydratase activity (1); ATP-dependent NAD(P)H-hydrate dehydratase activity (1); 2-methylcitrate dehydratase activity (1); tRNA threonylcarbamoyladenosine dehydratase activity (2)
Aspect: molecular function
Evidence codes: IEA electronic annotation

Genes annotated directly (1):
- NNR2 (NADHX dehydratase): enables, IEA

Further genes annotated to more specific terms (35):
ACO1 ACO2 ARO1 CYS4 DDI2 DDI3 ENO1 ENO2 ERR1 ERR2 ERR3 FAS1 FOX2 FUM1 HEM2 HEM4 HIS3 HSP31 HSP32 HSP33 HTD2 ILV3 LEU1 LYS4 MCO14
MDE1 NCE103 PDH1 PHA2 PHS1 PUS5 SNO4 TCD1 TCD2 TRP5
